Organism: Drosophila melanogaster
Source: FlyBase phenotype annotations (phenotypic class, or the anatomical structure affected)

Genes whose perturbation gives this phenotype (8):
- abd-A (abdominal A): abd-A<iab3-277> PMID:2575516; abd-A<iab3-277> PMID:3935319; abd-A<iab3-Uab4> PMID:3935319; 1 more
- Abd-B (Abdominal B): Abd-B<Fab7-2.prom-scs> (ectopic, male) PMID:12397100; Abd-B<M8> PMID:1911392; Abd-B<Fab-3,5> PMID:16818450; 2 more
- Asx (Additional sex combs): Asx<P1> PMID:10394912
- bi (bifid): bi<omb-282> PMID:11795937; bi<omb-282> (anterior, ectopic) PMID:11795937
- CtsL1 (Cathepsin L1): CtsL1<unspecified> PMID:9662479
- exd (extradenticle): exd<1> (somatic clone) PMID:8582279
- ftz (fushi tarazu): ftz<Ual1> PMID:2876778; ftz<Ual3> PMID:2876778; ftz<Ual2> PMID:2876778
- Pcl (Polycomblike): Pcl<1> (somatic clone) PMID:6813190

Further genes annotated to more specific terms (7):
- arm (armadillo)
- egh (egghead)
- hth (homothorax)
- Prosbeta6 (Proteasome beta6 subunit)
- sub (subito)
- Sxl (Sex lethal)
- trx (trithorax)

Phenotype: adult abdominal segment 3
Any abdominal segment 3 of the adult.
Identifier: FBbt:00003027
Parent terms: is a abdominal segment 3; is a adult anterior abdominal segment
Child terms with annotated genes: abdominal tergite 3 (8); abdominal sternite 3 (5)
